RNA polymerase II transcription regulatory region sequence-specific DNA binding
Nakaseomyces glabratus CBS 138, Gene Ontology annotations

Binding to a specific sequence of DNA that is part of a regulatory region that controls the transcription of a gene or cistron by RNA polymerase II.

Identifier: GO:0000977
Parent terms: is a transcription cis-regulatory region binding
Child terms with annotated genes: RNA polymerase II cis-regulatory region sequence-specific DNA binding (6)
Aspect: molecular function
Evidence codes: IEA electronic annotation

Genes annotated directly (1):
- RLM1 (Rlm1p): enables, IEA

Further genes annotated to more specific terms (6):
SWI6, SKN7, AP1, THI3, PDC2, CAGL0D01012g
